Organism: Arabidopsis thaliana
Source: AGRIS AtRegNet

Unconfirmed direct targets, activated, PMID 16107256 (1):
AT3G01570

Unconfirmed direct targets, activated, PMID 16492731 (14):
- AGL15 (AGAMOUS-like 15)
- AT1G65090 (nucleolin)
- AT3G54940 (Papain family cysteine protease)
- CRA1 (RmlC-like cupins superfamily protein)
- EEL (Basic-leucine zipper (bZIP) transcription factor family protein)
- HSD1 (hydroxysteroid dehydrogenase 1)
- IAA30 (indole-3-acetic acid inducible 30)
- LBD40 (LOB domain-containing protein 40)
- OLEO1 (oleosin 1)
- SESA1 (seed storage albumin 1)
- SESA2 (seed storage albumin 2)
- SESA3 (seed storage albumin 3)
- SESA4 (seed storage albumin 4)
- SESA5 (seed storage albumin 5)

Transcription factor: LEC2 (AT1G28300)
